establishment or maintenance of apical/basal cell polarity (GO:0035088)
Danio rerio, FishEnrichr library GO Biological Process 2018

Set type: genes annotated to a Gene Ontology biological process

Genes (21):
- atp1b1a (ATPase Na+/K+ transporting subunit beta 1a)
- crb1 (crumbs cell polarity complex component 1)
- crb2a (crumbs cell polarity complex component 2a)
- crb2b (crumbs cell polarity complex component 2b)
- dctn2 (dynactin subunit 2)
- dlg1a (discs large MAGUK scaffold protein 1a)
- dlg1b (discs large MAGUK scaffold protein 1b)
- dlg2 (discs large MAGUK scaffold protein 2)
- dlg3 (discs large MAGUK scaffold protein 3)
- dlg4b (discs large MAGUK scaffold protein 4b)
- epb41l5 (erythrocyte membrane protein band 4.1 like 5)
- erbin (erbb2 interacting protein)
- jag2b (jagged canonical Notch ligand 2b)
- mtcl1 (microtubule crosslinking factor 1)
- mtcl3a (MTCL family member 3a)
- notch1b (notch receptor 1b)
- pals1a (protein associated with LIN7 1, MAGUK p55 family member a)
- pard3ab (par-3 family cell polarity regulator alpha, b)
- pard3bb (par-3 family cell polarity regulator beta b)
- ptprbl (protein tyrosine phosphatase receptor type B, like)
- scrib (scribble planar cell polarity protein)
